Organism: Homo sapiens
Source: Human Protein Atlas

Genes (417):
- CAPN3 (calpain 3): (tissue enriched, 65410375.1 Intensity)
- SYNPO: (group enriched, 152276758.9 Intensity)
- MYH3: (tissue enriched, 3841595.4 Intensity)
- HSPB7: (group enriched, 1757425677.4 Intensity)
- PRKAG3: (tissue enriched, 41572.9 Intensity)
- AK1: (group enriched, 1650807628.7 Intensity)
- PDK4: (tissue enhanced, 336056.1 Intensity)
- LRRC30: (tissue enriched, 246092.9 Intensity)
- MT-CO3: (tissue enhanced, 30858095.4 Intensity)
- ADHFE1: (group enriched, 16567158.4 Intensity)
- MYOZ1: (tissue enriched, 883640202.7 Intensity)
- LRBA: (tissue enriched, 176896599.8 Intensity)
- PPP6R3: (tissue enriched, 48650103.6 Intensity)
- HSPB2: (group enriched, 725591407.0 Intensity)
- TXNL4A: (tissue enhanced, 33180694.5 Intensity)
- ATP1B4: (tissue enriched, 6233095.1 Intensity)
- CNTLN: (group enriched, 2143906.9 Intensity)
- MB: (group enriched, 8497427414.3 Intensity)
- ATP2B4: (tissue enhanced, 193761421.9 Intensity)
- TROAP: (group enriched, 11134413.4 Intensity)
- DHRS7C: (tissue enriched, 10783079.8 Intensity)
- EVC: (tissue enriched, 3587215.4 Intensity)
- ADAM7: (group enriched, 1426591.3 Intensity)
- TRIM54: (group enriched, 19386507.2 Intensity)
- DUSP28: (tissue enriched, 2321397.7 Intensity)
- TPM2: (tissue enhanced, 5697933145.8 Intensity)
- DNA2: (tissue enriched, 111204.4 Intensity)
- MYBPC1: (tissue enriched, 3460292330.4 Intensity)
- TTC32: (tissue enhanced, 26508.9 Intensity)
- NDUFB2: (group enriched, 43960258.0 Intensity)
- DNAJC16: (group enriched, 711576.6 Intensity)
- LMOD2: (group enriched, 61613937.1 Intensity)
- XIRP2: (group enriched, 9147486.5 Intensity)
- IFFO1: (group enriched, 16763791.4 Intensity)
- ATXN2L: (tissue enriched, 150577912.2 Intensity)
- APOBEC2: (tissue enriched, 418305719.7 Intensity)
- GPAT2: (tissue enriched, 480253.3 Intensity)
- PGAM2 (phosphoglycerate mutase 2): (group enriched, 1805094303.9 Intensity)
- NDUFA2 (NADH:ubiquinone oxidoreductase subunit A2): (group enriched, 317882367.0 Intensity)
- PDHX: (group enriched, 62341347.7 Intensity)
- NT5C1A: (group enriched, 10075495.7 Intensity)
- MYL3: (group enriched, 10967770230.1 Intensity)
- PACSIN3: (group enriched, 96878725.6 Intensity)
- GSTZ1: (group enriched, 43298953.0 Intensity)
- TPM1: (tissue enhanced, 8202930044.6 Intensity)
- MYBPH: (tissue enriched, 9165021.9 Intensity)
- MYOT: (tissue enriched, 1014187538.2 Intensity)
- TNNC1: (group enriched, 9710924531.6 Intensity)
- LIMD1: (tissue enriched, 119796711.6 Intensity)
- NRP1: (group enriched, 13871393.6 Intensity)
- EPDR1: (tissue enhanced, 88622387.1 Intensity)
- CTF1: (tissue enhanced, 296625.9 Intensity)
- FHL3: (tissue enriched, 232702838.8 Intensity)
- SYNC (syncoilin, intermediate filament protein): (group enriched, 4580719.7 Intensity)
- UQCRB: (group enriched, 278642984.3 Intensity)
- SELENOS: (group enriched, 2599607.8 Intensity)
- LDB3: (group enriched, 1352335383.6 Intensity)
- KCNJ11: (tissue enriched, 496012.0 Intensity)
- MIURF: (tissue enhanced, 1244516.4 Intensity)
- PTGES3L: (tissue enriched, 3271611.3 Intensity)
- LMAN2L (lectin, mannose binding 2 like): (tissue enhanced, 44754237.7 Intensity)
- PIWIL3: (group enriched, 8561822.0 Intensity)
- CDH15: (group enriched, 1196767.8 Intensity)
- ZFP69: (tissue enriched, 64659.8 Intensity)
- GLRX (glutaredoxin): (tissue enhanced, 319969388.2 Intensity)
- PLA2G3: (tissue enriched, 41383.5 Intensity)
- PRKCB: (tissue enriched, 147999745.5 Intensity)
- PDLIM3: (tissue enriched, 2136141386.0 Intensity)
- SH3BGR: (group enriched, 457982957.6 Intensity)
- PROB1: (tissue enriched, 28257872.9 Intensity)
- PFN2: (group enriched, 185572100.4 Intensity)
- TRIR: (group enriched, 10629012.7 Intensity)
- ATP2A1: (group enriched, 1154470892.2 Intensity)
- OSBPL6: (group enriched, 1845850.8 Intensity)
- DRD2: (tissue enriched, 1284210.2 Intensity)
- DMPK: (tissue enhanced, 10635325.3 Intensity)
- ANGPTL7: (tissue enriched, 638088.6 Intensity)
- PKN3: (tissue enriched, 87157.8 Intensity)
- SLC25A12: (group enriched, 92018989.3 Intensity)
- OTUD7B: (tissue enhanced, 11134866.5 Intensity)
- STC1: (tissue enriched, 33195.7 Intensity)
- ACTN2: (group enriched, 10878966609.7 Intensity)
- FXR2: (group enriched, 10299243.3 Intensity)
- FITM1: (tissue enriched, 878661.2 Intensity)
- DUSP29: (tissue enriched, 2569957.8 Intensity)
- KIF20B: (group enriched, 767833.9 Intensity)
- MYOZ2: (group enriched, 625912484.4 Intensity)
- HSPB6: (tissue enriched, 8246285840.0 Intensity)
- AMPD1 (adenosine monophosphate deaminase 1): (tissue enriched, 130954174.1 Intensity)
- ATG9A: (tissue enhanced, 3363428.4 Intensity)
- CCDC9: (tissue enriched, 7459795.0 Intensity)
- SCN4A (sodium voltage-gated channel alpha subunit 4): (tissue enriched, 1797242.2 Intensity)
- ENDOD1: (tissue enhanced, 104834139.7 Intensity)
- CORO6: (group enriched, 11970429.2 Intensity)
- RNF17: (group enriched, 18983143.5 Intensity)
- IDI2: (tissue enriched, 42480514.1 Intensity)
- SERPINA4 (serpin family A member 4): (tissue enhanced, 75670112.5 Intensity)
- CA3: (tissue enriched, 16090304584.4 Intensity)
- IGLL1: (tissue enhanced, 1866698.7 Intensity)
- MAP2K6: (tissue enhanced, 5225583.5 Intensity)
- JPH2: (tissue enhanced, 44770804.1 Intensity)
- MACROD1: (tissue enhanced, 48449686.4 Intensity)
- PDLIM5: (tissue enriched, 1378915899.2 Intensity)
- ABLIM2: (group enriched, 11598882.2 Intensity)
- ACTA1: (group enriched, 29512638194.7 Intensity)
- COLQ: (tissue enriched, 192473451.0 Intensity)
- MPHOSPH9: (group enriched, 2197630.2 Intensity)
- CXCL11: (group enriched, 1969232.1 Intensity)
- RBM17: (tissue enriched, 27457600.4 Intensity)
- PLIN2: (group enriched, 6373201.7 Intensity)
- PLK2: (tissue enriched, 927206.8 Intensity)
- LRRC20: (tissue enriched, 110451633.2 Intensity)
- ARHGAP32: (group enriched, 8207642.0 Intensity)
- PLN: (group enriched, 47976966.6 Intensity)
- COL22A1: (tissue enriched, 4317623.6 Intensity)
- RTN2: (tissue enriched, 56288066.2 Intensity)
- H2BC1: (tissue enhanced, 5663606.4 Intensity)
- MRPL33: (tissue enriched, 9530908.2 Intensity)
- TNNI2: (tissue enriched, 2092424326.9 Intensity)
- BAG3: (tissue enhanced, 291377926.6 Intensity)
- MYL1: (tissue enriched, 13950937520.1 Intensity)
- CYP46A1: (group enriched, 4876616.9 Intensity)
- MYL5: (tissue enriched, 17916009.8 Intensity)
- PPP1R27: (tissue enriched, 1240844.9 Intensity)
- HACD1: (group enriched, 117688.3 Intensity)
- AKR1E2: (group enriched, 9050848.7 Intensity)
- GRB10: (tissue enhanced, 513947.9 Intensity)
- SYNM: (group enriched, 739634894.4 Intensity)
- JSRP1: (tissue enriched, 66289120.3 Intensity)
- COQ5: (group enriched, 32487929.1 Intensity)
- TXLNB: (tissue enriched, 97286654.3 Intensity)
- LAMA2 (laminin subunit alpha 2): (tissue enhanced, 397308957.4 Intensity)
- TRIM7: (tissue enriched, 6099.1 Intensity)
- CCDC178: (tissue enriched, 1215560.5 Intensity)
- MIOS: (tissue enhanced, 5295608.9 Intensity)
- VSIG8: (tissue enriched, 45752.9 Intensity)
- PLCD4: (tissue enriched, 4099684.7 Intensity)
- METTL21C: (tissue enriched, 62229.4 Intensity)
- NRAP: (group enriched, 77945555.3 Intensity)
- FAM240C: (tissue enriched, 9507178.1 Intensity)
- ASB11: (tissue enriched, 5286062.5 Intensity)
- MYPN: (group enriched, 121414481.6 Intensity)
- PPP1R3A: (group enriched, 26372897.1 Intensity)
- SIRT5: (tissue enhanced, 5522464.6 Intensity)
- HAGH: (tissue enhanced, 276179364.3 Intensity)
- LRRC38 (leucine rich repeat containing 38): (tissue enriched, 29119.4 Intensity)
- IL17B: (tissue enriched, 1977012.3 Intensity)
- SYNPO2: (tissue enhanced, 450509845.5 Intensity)
- RANGRF (RAN guanine nucleotide release factor): (tissue enhanced, 5893705.1 Intensity)
- FHOD1: (group enriched, 20049797.3 Intensity)
- TMEM38A: (tissue enriched, 215509.5 Intensity)
- TUBGCP3: (group enriched, 31559321.7 Intensity)
- DESI2: (group enriched, 4188785.1 Intensity)
- BIN1 (bridging integrator 1): (group enriched, 871613023.7 Intensity)
- RSPO3: (tissue enriched, 261527.7 Intensity)
- USP13: (group enriched, 4002097.4 Intensity)
- PKN1 (protein kinase N1): (group enriched, 6542707.6 Intensity)
- CASQ1 (calsequestrin 1): (tissue enriched, 3598976894.7 Intensity)
- CACNG1: (tissue enriched, 252793.9 Intensity)
- UQCRFS1: (group enriched, 175950062.1 Intensity)
- FEZ2: (group enriched, 2706141.0 Intensity)
- MED13L: (tissue enriched, 1509126.6 Intensity)
- SMTNL2: (tissue enriched, 30169086.4 Intensity)
- MAPK12 (mitogen-activated protein kinase 12): (group enriched, 771852.8 Intensity)
- CILP2: (group enriched, 47865235.8 Intensity)
- CPT1B: (group enriched, 53939650.3 Intensity)
- TMOD4: (tissue enriched, 181553788.4 Intensity)
- MYL11: (tissue enriched, 5612932528.3 Intensity)
- TNNI1: (tissue enriched, 2054375576.2 Intensity)
- OMA1: (group enriched, 14933492.1 Intensity)
- PMFBP1: (tissue enriched, 1000055.9 Intensity)
- MYLK2: (group enriched, 44349059.5 Intensity)
- NATD1: (tissue enriched, 2966501.0 Intensity)
- SNTA1: (group enriched, 35663074.0 Intensity)
- PDLIM1: (tissue enhanced, 518172083.3 Intensity)
- PUDP: (tissue enhanced, 60009895.0 Intensity)
- MYL6B (myosin light chain 6B): (tissue enriched, 5408769792.7 Intensity)
- GYG1: (tissue enriched, 794912844.5 Intensity)
- FSD2: (group enriched, 2245870.7 Intensity)
- CASQ2: (group enriched, 780220014.2 Intensity)
- ZNF777: (tissue enriched, 35831.7 Intensity)
- BICC1: (group enriched, 59572.2 Intensity)
- PKD1L2: (tissue enriched, 2867965.1 Intensity)
- FLACC1: (tissue enriched, 789056.3 Intensity)
- DUSP26: (group enriched, 1467347.3 Intensity)
- MYO18B: (group enriched, 2530074.9 Intensity)
- PTPRG: (tissue enhanced, 22137330.5 Intensity)
- HHATL: (tissue enriched, 23692286.1 Intensity)
- AAMDC: (group enriched, 593886056.8 Intensity)
- GDF15: (tissue enriched, 149368.1 Intensity)
- SLC2A4: (group enriched, 4262613.6 Intensity)
- EPM2A: (tissue enhanced, 2636924.9 Intensity)
- PERM1 (PPARGC1 and ESRR induced regulator, muscle 1): (group enriched, 8171294.1 Intensity)
- NOS1 (nitric oxide synthase 1): (group enriched, 2186738.1 Intensity)
- CMYA5: (group enriched, 49083208.2 Intensity)
- TTN: (group enriched, 3609567921.4 Intensity)
- NCKAP5: (tissue enriched, 6912524.7 Intensity)
- AKAP1: (tissue enhanced, 20186937.3 Intensity)
- ASB14: (tissue enriched, 7714.6 Intensity)
- TNNT3: (tissue enriched, 909239811.1 Intensity)
- HSPB8: (group enriched, 97638529.8 Intensity)
- MYH4: (group enriched, 71681226.0 Intensity)
- SESN1: (group enriched, 4392170.8 Intensity)
- NIPSNAP3B: (group enriched, 23500295.2 Intensity)
- PADI2: (group enriched, 89756036.9 Intensity)
- PYGM: (tissue enriched, 4957358749.1 Intensity)
- ADSS1: (group enriched, 120900479.7 Intensity)
- MLIP: (group enriched, 134743003.6 Intensity)
- SMYD1: (tissue enhanced, 227280133.4 Intensity)
- CEP152: (tissue enriched, 504171.0 Intensity)
- SGCD (sarcoglycan delta): (group enriched, 59615696.9 Intensity)
- GXYLT1: (tissue enhanced, 128040.4 Intensity)
- FABP3: (group enriched, 3567732376.5 Intensity)
- PLIN5: (tissue enhanced, 13045050.7 Intensity)
- SYPL2: (tissue enriched, 11867985.9 Intensity)
- TPM3: (tissue enriched, 6536546203.9 Intensity)
- MUSTN1: (tissue enriched, 33847120.8 Intensity)
- CACNA1S: (tissue enriched, 2004892.1 Intensity)
- ACYP2: (tissue enriched, 458198969.0 Intensity)
- CKM: (group enriched, 11790240339.2 Intensity)
- COQ10A: (group enriched, 9176137.2 Intensity)
- MYH13: (tissue enriched, 1744826.0 Intensity)
- MBTPS1: (tissue enriched, 1781232.9 Intensity)
- COL11A1: (tissue enriched, 11895275.6 Intensity)
- CSRP3: (group enriched, 295724636.3 Intensity)
- RYR1: (group enriched, 192961960.1 Intensity)
- CAV3: (tissue enriched, 5031983.3 Intensity)
- AGBL1: (tissue enriched, 6118.0 Intensity)
- HIVEP3: (tissue enriched, 168628.3 Intensity)
- PFKFB1: (group enriched, 4035062.8 Intensity)
- NDUFB7: (group enriched, 15836349.3 Intensity)
- COQ8A: (group enriched, 137392055.2 Intensity)
- MYH6: (tissue enriched, 47937199.4 Intensity)
- NEB: (tissue enriched, 1798739755.0 Intensity)
- RHPN1: (tissue enriched, 1100714.8 Intensity)
- PDE4DIP: (group enriched, 16007342.2 Intensity)
- COQ9: (group enriched, 150442315.0 Intensity)
- ACTBL2 (actin beta like 2): (tissue enriched, 7449015135.6 Intensity)
- UBXN4: (tissue enriched, 19405602.7 Intensity)
- IGDCC4: (tissue enriched, 2548927.4 Intensity)
- MYH8: (group enriched, 34801546.1 Intensity)
- MYH7: (group enriched, 35364690604.8 Intensity)
- AGL: (group enriched, 718692716.7 Intensity)
- ACTL7A: (tissue enriched, 100742.9 Intensity)
- GCK: (group enriched, 1203542.4 Intensity)
- TCAP (titin-cap): (group enriched, 870414421.7 Intensity)
- NECAB3: (group enriched, 6701880.0 Intensity)
- HSPB3: (group enriched, 88804993.1 Intensity)
- ABHD5: (tissue enhanced, 1719464.4 Intensity)
- ENO3: (tissue enriched, 2887512549.4 Intensity)
- ABRA (actin binding Rho activating protein): (tissue enriched, 15089.5 Intensity)
- DYSF: (tissue enhanced, 94346169.5 Intensity)
- STAC3 (SH3 and cysteine rich domain 3): (group enriched, 2688337.9 Intensity)
- DGLUCY: (group enriched, 98093316.5 Intensity)
- RASGRP3: (tissue enriched, 59872.9 Intensity)
- TNNT1: (tissue enriched, 2646104503.1 Intensity)
- SMTNL1: (tissue enriched, 107496078.9 Intensity)
- SRL: (group enriched, 216926513.0 Intensity)
- MGST3: (tissue enhanced, 3945476.4 Intensity)
- CFL2: (tissue enriched, 750989955.7 Intensity)
- PRKCQ: (group enriched, 153725.2 Intensity)
- PDZRN3: (tissue enriched, 2530917.5 Intensity)
- KLHL40: (tissue enriched, 58498131.3 Intensity)
- F12: (tissue enhanced, 39504479.9 Intensity)
- CAND2: (group enriched, 17537337.0 Intensity)
- PKIA: (group enriched, 56864520.2 Intensity)
- SGCA: (group enriched, 97739676.9 Intensity)
- FLNC: (tissue enhanced, 5574839841.8 Intensity)
- PFKM: (group enriched, 543143775.4 Intensity)
- NDUFV2: (group enriched, 233614462.5 Intensity)
- C4orf54: (tissue enriched, 18890364.8 Intensity)
- TNNC2: (tissue enriched, 6308344580.7 Intensity)
- ART3: (group enriched, 86162349.2 Intensity)
- IL1RAP: (tissue enriched, 16712824.3 Intensity)
- POMP: (group enriched, 2389514.6 Intensity)
- HMCN2: (tissue enhanced, 14682214.1 Intensity)
- FHL1: (tissue enriched, 1669138002.7 Intensity)
- MYOZ3: (tissue enriched, 59703366.7 Intensity)
- SDR42E1: (tissue enriched, 1664869.3 Intensity)
- PHKG1: (group enriched, 4663540.9 Intensity)
- SEC14L3: (tissue enriched, 3611692.3 Intensity)
- MYH1: (tissue enriched, 4280997888.5 Intensity)
- BEND7: (tissue enriched, 286556.6 Intensity)
- ATP2A2: (group enriched, 1581592681.4 Intensity)
- IGFN1: (tissue enriched, 6545285.4 Intensity)
- UBL7: (tissue enriched, 58959375.9 Intensity)
- ECH1: (group enriched, 220856495.3 Intensity)
- UQCC6: (group enriched, 1284181.8 Intensity)
- DNAJB4: (tissue enhanced, 34251527.1 Intensity)
- PCBD2: (group enriched, 243753614.0 Intensity)
- UBAP2: (tissue enhanced, 4479177.2 Intensity)
- OBSCN: (group enriched, 151617115.1 Intensity)
- ALDOA: (group enriched, 11421921844.1 Intensity)
- ZNF74: (tissue enriched, 36944.5 Intensity)
- NOL3: (group enriched, 70258600.5 Intensity)
- XIRP1: (group enriched, 80691415.3 Intensity)
- SEMA3C: (group enriched, 1573978.9 Intensity)
- KERA: (tissue enriched, 6685688.3 Intensity)
- PDF: (tissue enhanced, 21315062.6 Intensity)
- C10orf71: (group enriched, 5460520.0 Intensity)
- CACNB1: (group enriched, 32028234.2 Intensity)
- DLAT: (group enriched, 128978959.8 Intensity)
- KDSR: (tissue enriched, 22192723.1 Intensity)
- FLT1 (fms related receptor tyrosine kinase 1): (tissue enriched, 160212.6 Intensity)
- JAGN1: (tissue enhanced, 3081830.8 Intensity)
- TPI1: (tissue enhanced, 5032737874.0 Intensity)
- GKAP1: (tissue enriched, 256907.0 Intensity)
- MYL2: (group enriched, 15156360019.0 Intensity)
- SNAPC4: (group enriched, 1336314.5 Intensity)
- USP11: (group enriched, 4827590.9 Intensity)
- MT-ND5: (group enriched, 3692078.3 Intensity)
- ZDHHC5: (tissue enriched, 9961475.9 Intensity)
- TRDN: (group enriched, 143518063.9 Intensity)
- TRIAP1: (tissue enhanced, 4443660.7 Intensity)
- PHKA1: (tissue enhanced, 21868514.3 Intensity)
- ASB2: (tissue enriched, 1214326.9 Intensity)
- VAPB: (tissue enhanced, 191033985.0 Intensity)
- XPO4: (tissue enhanced, 3760521.7 Intensity)
- FRMD3: (group enriched, 142997.2 Intensity)
- MYH2: (tissue enriched, 11120742252.3 Intensity)
- PRKAA2: (tissue enhanced, 7745650.1 Intensity)
- COBL: (group enriched, 1601446.9 Intensity)
- NDUFS1: (group enriched, 274173878.0 Intensity)
- RYR3: (tissue enriched, 1123159.8 Intensity)
- PCDHA13: (tissue enriched, 7135812.2 Intensity)
- ABCB6: (tissue enhanced, 131095135.9 Intensity)
- CENPF: (group enriched, 2871457.1 Intensity)
- MYOM3: (group enriched, 528776612.7 Intensity)
- UQCRC1 (ubiquinol-cytochrome c reductase core protein 1): (group enriched, 498598980.4 Intensity)
- GYS1: (group enriched, 147772266.1 Intensity)
- ABCA2: (group enriched, 11616046.9 Intensity)
- CAVIN4: (group enriched, 47960771.1 Intensity)
- KLHL41 (kelch like family member 41): (tissue enriched, 180137070.7 Intensity)
- GPT2: (tissue enhanced, 4354185.4 Intensity)
- NDUFS2: (group enriched, 118750158.4 Intensity)
- NDUFB6: (group enriched, 18002952.9 Intensity)
- C13orf46: (tissue enriched, 323003.3 Intensity)
- NT5C3A: (tissue enriched, 97845642.3 Intensity)
- LSMEM1: (tissue enriched, 766475.8 Intensity)
- TMEM182: (group enriched, 3012879.2 Intensity)
- MYOM2: (group enriched, 2109087408.7 Intensity)
- AKR1B1: (tissue enhanced, 283939045.7 Intensity)
- CYB5R1: (tissue enhanced, 137172650.8 Intensity)
- CS: (group enriched, 192537517.3 Intensity)
- PHPT1: (tissue enhanced, 560377427.1 Intensity)
- LGALS13 (galectin 13): (tissue enriched, 105051.4 Intensity)
- KIF14: (tissue enriched, 41745.7 Intensity)
- GDPD3: (tissue enhanced, 963219.3 Intensity)
- EMC3: (group enriched, 3539802.7 Intensity)
- KLHL31: (tissue enriched, 16873910.3 Intensity)
- GAMT: (tissue enhanced, 37351245.8 Intensity)
- RBM20: (tissue enriched, 3615496.8 Intensity)
- CRYAB (crystallin alpha B): (group enriched, 3610862617.2 Intensity)
- ALPK3: (group enriched, 5234038.5 Intensity)
- MRPS9: (tissue enhanced, 7466142.9 Intensity)
- GEMIN6: (tissue enhanced, 808850.6 Intensity)
- PPP2R3A: (group enriched, 686148.1 Intensity)
- PDHA1: (group enriched, 334154490.5 Intensity)
- PEBP4 (phosphatidylethanolamine binding protein 4): (group enriched, 5301161.6 Intensity)
- BAHCC1: (tissue enriched, 14529.9 Intensity)
- ANKRD2: (tissue enriched, 553737051.3 Intensity)
- LRRC39: (group enriched, 15137848.1 Intensity)
- HOMER2: (tissue enhanced, 4556868.7 Intensity)
- GUCA1B: (tissue enriched, 681659.0 Intensity)
- UQCR10: (group enriched, 2157268.6 Intensity)
- LRRC2: (tissue enriched, 20300.4 Intensity)
- MCM8: (tissue enriched, 379944.1 Intensity)
- MRPL24: (group enriched, 5586594.8 Intensity)
- AKAP4: (tissue enriched, 571235.4 Intensity)
- FKBP3: (tissue enhanced, 238788727.1 Intensity)
- LMCD1: (group enriched, 332519735.8 Intensity)
- COX11: (group enriched, 942041.7 Intensity)
- SCAF4: (tissue enhanced, 5959262.8 Intensity)
- PMF1: (tissue enhanced, 13861566.0 Intensity)
- UCMA: (group enriched, 28363990.1 Intensity)
- PPP1R1A: (tissue enhanced, 25165973.8 Intensity)
- CPSF1: (tissue enhanced, 11169272.8 Intensity)
- TRIM55: (group enriched, 319663.2 Intensity)
- LSM14B: (tissue enriched, 20355070.6 Intensity)
- COX7A1: (group enriched, 29584987.0 Intensity)
- ZNF107: (tissue enriched, 67838.4 Intensity)
- YBX3: (tissue enhanced, 54511880.2 Intensity)
- DMD: (group enriched, 479010349.5 Intensity)
- ANOS1: (group enriched, 1836357.4 Intensity)
- PBXIP1: (group enriched, 130450901.5 Intensity)
- SGCG: (group enriched, 75088475.1 Intensity)
- SSPN: (group enriched, 4349515.7 Intensity)
- SMPX: (group enriched, 161331009.1 Intensity)
- SYNPO2L: (group enriched, 113096156.5 Intensity)
- TRIM72: (tissue enriched, 436293228.3 Intensity)
- STAC: (tissue enhanced, 796507.6 Intensity)
- CLPS: (group enriched, 13471245.6 Intensity)
- NASP: (tissue enhanced, 133084923.8 Intensity)
- POLR3K: (group enriched, 729691.5 Intensity)
- CDNF: (group enriched, 3390697.9 Intensity)
- CACNA2D1: (tissue enhanced, 820007770.0 Intensity)
- HK2: (tissue enriched, 103224688.3 Intensity)
- FILIP1: (tissue enriched, 23245721.5 Intensity)
- MYBPC2: (tissue enriched, 313835067.3 Intensity)
- MYOM1: (group enriched, 1522115371.7 Intensity)
- IGLV2-18: (tissue enriched, 18068350.5 Intensity)
- PARK7: (tissue enhanced, 2093561370.1 Intensity)
- GMPS: (tissue enriched, 110412924.5 Intensity)
- MYOC: (tissue enhanced, 36488393.7 Intensity)
- PLGRKT: (group enriched, 131970432.9 Intensity)
- NDUFB4: (group enriched, 24096287.7 Intensity)
- MIB2: (group enriched, 865227.9 Intensity)
- BAK1: (tissue enhanced, 1927423.2 Intensity)
- LMOD3: (tissue enriched, 79735700.1 Intensity)
- GSTM2: (tissue enhanced, 167437583.9 Intensity)
- CUTC: (tissue enhanced, 11663068.4 Intensity)
- TUBB8B: (tissue enriched, 32846.6 Intensity)
- ACTN3: (group enriched, 347174657.9 Intensity)
- ZHX2: (tissue enriched, 695470.9 Intensity)
- JPH1: (tissue enriched, 50448447.7 Intensity)
- THBS4: (group enriched, 48334341.5 Intensity)
- MT-CO1: (tissue enhanced, 9111692.7 Intensity)

Gene class: Elevated expression in skeletal muscle (tissue (protein))
